# AT-9283

Organism: Homo sapiens
Source: DGIdb

Targets (8):
- ABL1 (ABL proto-oncogene 1, non-receptor tyrosine kinase): inhibitor; ChEMBL
- STK17A (serine/threonine kinase 17a): inhibitor; GuideToPharmacology
- FLT3 (fms related receptor tyrosine kinase 3): inhibitor; ChEMBL
- JAK2 (Janus kinase 2): inhibitor; ChEMBL, GuideToPharmacology
- JAK3 (Janus kinase 3): inhibitor; ChEMBL, GuideToPharmacology
- RPS6KA6 (ribosomal protein S6 kinase A6): inhibitor; GuideToPharmacology
- AURKB (aurora kinase B): inhibitor; ChEMBL, GuideToPharmacology
- AURKA (aurora kinase A): inhibitor; ChEMBL, GuideToPharmacology
